Gene set: PMC3084021__F1
Species: Homo sapiens
Database: Harmonizome dataset PFOCR Pathway Figure Associations 2023
Description: Conservation of the RB and Hippo signaling pathways in humans and fruit flies (Pathway Figure Optical Character Recognition, )
Study: PMC3084021
Link: https://pfocr.wikipathways.org/figures/PMC3084021__F1.html
Set type: pathway

Genes (12):
- CDK2 (cyclin dependent kinase 2)
- CDK4 (cyclin dependent kinase 4)
- E2F1 (E2F transcription factor 1)
- E2F2 (E2F transcription factor 2)
- E2F3 (E2F transcription factor 3)
- E2F4 (E2F transcription factor 4)
- E2F5 (E2F transcription factor 5)
- LATS1 (large tumor suppressor kinase 1)
- LATS2 (large tumor suppressor kinase 2)
- MCM3 (minichromosome maintenance complex component 3)
- MST1 (macrophage stimulating 1)
- TAFAZZIN (tafazzin, phospholipid-lysophospholipid transacylase)
